Phenotype: RNA modification: decreased (hydrogen peroxide)
Species: Saccharomyces cerevisiae S288C
Database: Saccharomyces Genome Database phenotype annotations
Parent terms: is a RNA modification: decreased

Genes whose perturbation gives this phenotype (4):
- TRM13 (tRNA:m4X modification enzyme): null, classical genetics, attenuation of 2'-O-ribose methylation of tRNA induced by acute exposure to hydrogen peroxide induce PMID:32053677
- TRM3 (tRNA (guanosine(18)-2'-O)-methyltransferase): null, classical genetics, attenuation of 2'-O-ribose methylation of tRNA induced by acute exposure to hydrogen peroxide induce PMID:32053677
- TRM44 (tRNA (uracil) methyltransferase): null, classical genetics, attenuation of 2'-O-ribose methylation of tRNA induced by acute exposure to hydrogen peroxide induce PMID:32053677
- TRM7 (tRNA methyltransferase TRM7): null, classical genetics, decreased 2'-O-ribose methylation of tRNA induced by acute exposure to hydrogen peroxide induced oxi PMID:32053677
